# fatty acid oxidation (GO:0019395)

Organism: Caenorhabditis elegans
Source: WormEnrichr library GO Biological Process AutoRIF
Set type: genes linked to the term through PubMed papers that mention both

Genes (51):
aak-1, aak-2, acaa-2, acdh-11, acdh-12, acs-2, ahr-1, alh-6, cebp-2, cyp-13A12, daf-12, daf-16, daf-2, daf-22, daf-36, daf-7, drl-1, dsc-4, eat-2, ech-1.1, egl-9, emb-8, F46C5.9, fasn-1, fat-5,
fat-6, fat-7, fath-1, glp-4, hif-1, K07C5.2, klf-3, kri-1, lbp-5, maoc-1, mdt-15, mev-1, mex-3, nhr-49, nhr-71, nhr-8, nuaf-1, nuaf-3, pha-4, pod-2, rsks-1, sir-2.1, skn-1, tcer-1, vit-5,
xbp-1
